Organism: Homo sapiens
Source: miEAA, miRTarBase mature

microRNAs (23):
- hsa-let-7b-5p
- hsa-miR-122b-3p
- hsa-miR-183-5p
- hsa-miR-186-5p
- hsa-miR-19b-3p
- hsa-miR-21-3p
- hsa-miR-2116-5p
- hsa-miR-22-5p
- hsa-miR-26b-3p
- hsa-miR-3116
- hsa-miR-3149
- hsa-miR-411-5p
- hsa-miR-4424
- hsa-miR-4480
- hsa-miR-4633-5p
- hsa-miR-4677-5p
- hsa-miR-4794
- hsa-miR-526b-5p
- hsa-miR-6069
- hsa-miR-661
- hsa-miR-664a-5p
- hsa-miR-6832-5p
- hsa-miR-6872-3p

microRNA set: ST13
